Disease: myeloid leukemia
Species: Mus musculus
Database: Rat Genome Database disease ontology annotations
Description: A leukemia that is located in myeloid tissue.
Identifier: DOID:8692
Synonyms: Granulocytic Leukemia; granulocytic leukemias; leukaemia myelogenous; Myelocytic Leukemia; Myelocytic Leukemias; Myelogenous Leukemia
Parent terms: is a leukemia
Child terms with annotated genes: juvenile myelomonocytic leukemia (21); atypical chronic myeloid leukemia, BCR-ABL1 negative (4); chronic myelomonocytic leukemia (9); monocytic leukemia (3); chronic myeloid leukemia (84); myeloid sarcoma (3); acute myeloid leukemia (4842)
Further genes annotated only to more specific terms: 4844
Evidence codes: IMP mutant phenotype; ISO sequence orthology

Genes annotated directly (45):
- Csf3 (colony stimulating factor 3 (granulocyte)): disease progression, ISO PMID:7510191
- Ifng (interferon gamma): treatment, ISO PMID:20959405
- Prdx2 (peroxiredoxin 2): ISO from CTD PMID:16932348
- Hdac2 (histone deacetylase 2): ISO from CTD PMID:21535412
- Mn1 (Mn1 proto-oncogene, transcriptional regulator): ISO PMID:7731705
- Pecam1 (platelet/endothelial cell adhesion molecule 1): ISO PMID:23772643
- Pdgfra (platelet derived growth factor receptor, alpha polypeptide): ISO PMID:24486648
- Esr2 (estrogen receptor 2 (beta)): IMP PMID:12740446
- Kmt2a (lysine (K)-specific methyltransferase 2A): ISO from CTD PMID:17463288
- Mecom (MDS1 and EVI1 complex locus): ISO from CTD PMID:23770046
- Gata1 (GATA binding protein 1): IMP PMID:23719302
- Vegfa (vascular endothelial growth factor A): ISO from CTD PMID:21535412
- Nsd3 (nuclear receptor binding SET domain protein 3): ISO PMID:11986249
- Atg2b (autophagy related 2B): ISO from CTD PMID:26280900
- Smc3 (structural maintenance of chromosomes 3): ISO from CTD PMID:23955599
- Setbp1 (SET binding protein 1): ISO from CTD PMID:23832012
- Bcr (BCR activator of RhoGEF and GTPase): ISO from OMIA PMID:21143615
- Erg (ETS transcription factor): ISO PMID:23719302
- Gskip (GSK3B interacting protein): ISO from CTD PMID:26280900
- Fgfr1 (fibroblast growth factor receptor 1): ISO PMID:19506298
- Stag2 (STAG2 cohesin complex component): ISO from CTD PMID:23955599
- Cbx7 (chromobox 7): treatment, ISO PMID:26343356
- Pramex1 (PRAME like, X-linked 1): severity, ISO PMID:16103086
- Kmt2e (lysine (K)-specific methyltransferase 2E): ISO from CTD PMID:18854576
- Gstm1 (glutathione S-transferase, mu 1): disease progression, ISO PMID:11906705; ISO PMID:16313269
- Ago2 (argonaute RISC catalytic subunit 2): ISO from CTD PMID:21535412
- Gata2 (GATA binding protein 2): disease progression, ISO PMID:19304323
- Rad21 (RAD21 cohesin complex component): ISO from CTD PMID:23955599
- Smc1a (structural maintenance of chromosomes 1A): ISO from CTD PMID:23955599
- Top2b (topoisomerase (DNA) II beta): ISO from CTD PMID:16932348
- Gstt1 (glutathione S-transferase, theta 1): disease progression, ISO PMID:18760837 | susceptibility, ISO PMID:21254556
- Nqo1 (NAD(P)H dehydrogenase, quinone 1): ISO from CTD PMID:11882782
- Mpl (Mpl proto-oncogene, thrombopoietin receptor): ISO PMID:10621836
- Srsf1 (serine and arginine-rich splicing factor 1): ISO PMID:23228155
- Igfbp3 (insulin-like growth factor binding protein 3): ISO PMID:23716272
- Caml (calcium modulating ligand): ISO PMID:12031912
- Ugt1a1 (UDP glucuronosyltransferase 1 family, polypeptide A1): treatment, ISO PMID:23609856
- Smarcd2 (SWI/SNF related BAF chromatin remodeling complex subunit D2): ISO from CTD PMID:28369036
- Dhfr (dihydrofolate reductase): IMP PMID:12649191
- Gstp1 (glutathione S-transferase, pi 1): susceptibility, ISO PMID:20843134
- Cdo1 (cysteine dioxygenase 1, cytosolic): ISO from CTD PMID:40369079
- Flt3 (FMS-like tyrosine kinase 3): IMP PMID:17936561
- Snca (synuclein, alpha): ISO PMID:21264917
- Gfi1 (growth factor independent 1 transcription repressor): IMP PMID:21732494
- Spi1 (Spi-1 proto-oncogene): ISO from CTD PMID:17361223

Shown not to apply (1):
- Gstt1 : no association, ISO PMID:16313269
